# actin cytoskeleton organization

Organism: Mus musculus
Source: Gene Ontology annotations
Aspect: biological process
Further genes annotated only to more specific terms: 305
Evidence codes: IBA biological aspect of ancestor; IDA direct assay; IEA electronic annotation; IGI genetic interaction; IMP mutant phenotype; IPI physical interaction; ISO sequence orthology; ISS sequence or structural similarity; TAS traceable author statement

A process that is carried out at the cellular level which results in the assembly, arrangement of constituent parts, or disassembly of cytoskeletal structures comprising actin filaments and their associated proteins.

Genes annotated directly (122):
- Abl1 (Abl proto-oncogene 1, non-receptor tyrosine kinase): involved in, IDA PMID:11279004; IEA
- Abl2 (ABL proto-oncogene 2, non-receptor tyrosine kinase): acts upstream of or within, IGI with Abl1 PMID:9883720 | involved in, IDA PMID:11752434; IEA
- Abr (active BCR-related gene): acts upstream of or within, IGI with Bcr (occurs in macrophage; occurs in bone marrow) PMID:17116687; IGI with Bcr (occurs in peritoneal macrophage) PMID:17116687
- Abra (actin-binding Rho activating protein): involved in, IDA PMID:11983702
- Actr2 (actin related protein 2): acts upstream of or within, IMP (occurs in oocyte) PMID:21874009
- Amot (angiomotin): acts upstream of or within, IMP (occurs in blood vessel endothelial cell) PMID:17699752 | involved in, IBA
- Arhgef17 (Rho guanine nucleotide exchange factor 17): acts upstream of or within, ISO | involved in, IBA
- Arhgef5 (Rho guanine nucleotide exchange factor 5): acts upstream of or within, IDA PMID:21525037
- Asb2 (ankyrin repeat and SOCS box-containing 2): involved in, IMP PMID:29374072
- Atxn3 (ataxin 3): acts upstream of or within, ISO | involved in, ISS
- Auts2 (autism susceptibility candidate 2): involved in, IMP PMID:25533347
- Bcl6 (B cell leukemia/lymphoma 6): acts upstream of or within, IMP (occurs in macrophage; occurs in bone marrow) PMID:15860730
- Bcr (BCR activator of RhoGEF and GTPase): acts upstream of or within, IGI with Abr (occurs in macrophage; occurs in bone marrow) PMID:17116687; IGI with Abr (occurs in peritoneal macrophage) PMID:17116687
- Bloc1s6 (biogenesis of lysosomal organelles complex-1, subunit 6, pallidin): involved in, ISO PMID:27927957
- Brk1 (BRICK1, SCAR/WAVE actin-nucleating complex subunit): acts upstream of or within, IMP (occurs in embryo) PMID:20861187
- Cap1 (cyclase associated actin cytoskeleton regulatory protein 1): acts upstream of or within, IMP PMID:15004221 | involved in, IEA
- Capzb (capping actin protein of muscle Z-line subunit beta): involved in, IEA; IBA
- Ccr7 (C-C motif chemokine receptor 7): involved in, TAS PMID:16621978
- Cdh1 (cadherin 1): acts upstream of or within, IMP (occurs in epiblast cell) PMID:17507657
- Cln3 (CLN3 lysosomal/endosomal transmembrane protein, battenin): acts upstream of or within, IMP (occurs in brain microvascular endothelial cell) PMID:24792215
- Cobl (cordon-bleu WH2 repeat): acts upstream of or within, IMP (occurs in ependymal cell; occurs in apical part of cell; occurs in basal body patch) PMID:29891944
- Coro1c (coronin, actin binding protein 1C): acts upstream of or within, TAS PMID:10461187
- Csrp1 (cysteine and glycine-rich protein 1): acts upstream of or within, TAS PMID:10090149
- Cttn (cortactin): involved in, ISS; ISO; IEA
- Diaph1 (diaphanous related formin 1): acts upstream of or within, IDA PMID:9214622 | involved in, IDA PMID:23558171; IEA
- Diaph3 (diaphanous related formin 3): acts upstream of or within, IMP PMID:33036023 | involved in, IDA PMID:23558171; IEA
- Dlc1 (deleted in liver cancer 1): acts upstream of or within, IMP (occurs in fibroblast) PMID:15710412 | involved in, IBA
- Dmtn (dematin actin binding protein): involved in, IMP PMID:12011427; IEA
- Dnajb6 (DnaJ heat shock protein family (Hsp40) member B6): acts upstream of or within, IMP PMID:21972064
- Dtnbp1 (dystrobrevin binding protein 1): involved in, IDA PMID:16980328
- Elmo1 (engulfment and cell motility 1): involved in, IEA; ISO; ISS PMID:11595183
- Enah (ENAH actin regulator): acts upstream of or within, IGI with Vasp (occurs in columnar/cuboidal epithelial cell; occurs in neural tube) PMID:15371503
- Epb41 (erythrocyte membrane protein band 4.1): acts upstream of or within, ISS PMID:11274145
- Epb41l2 (erythrocyte membrane protein band 4.1 like 2): acts upstream of or within, ISS PMID:11274145
- Epb41l5 (erythrocyte membrane protein band 4.1 like 5): acts upstream of or within, IDA PMID:17507402; IMP (occurs in mesodermal cell; occurs in embryo mesoderm) PMID:17507402; IMP (occurs in mesodermal cell; occurs in neural ectoderm) PMID:17507402
- Eps8 (EGFR pathway substrate 8): acts upstream of or within, IMP PMID:17018287
- Farp2 (FERM, RhoGEF and pleckstrin domain protein 2): involved in, IMP PMID:20702777
- Fer (FER tyrosine kinase): involved in, IMP PMID:16176974
- Fhl3 (four and a half LIM domains 3): acts upstream of or within, IDA PMID:12704194 | involved in, IBA
- Flii (flightless I actin binding protein): acts upstream of or within, TAS PMID:11971982
- Flna (filamin, alpha): acts upstream of or within, IGI with Rflnb PMID:21709252 | involved in, IEA; ISS; ISO
- Flnb (filamin, beta): acts upstream of or within, IMP (occurs in keratinocyte) PMID:24012369 | involved in, IEA
- Foxj1 (forkhead box J1): involved in, IMP PMID:17488776
- Grid2ip (glutamate receptor, ionotropic, delta 2 (Grid2) interacting protein 1): acts upstream of or within, TAS PMID:11826110
- Gsn (gelsolin): involved in, IMP PMID:30568254
- Kras (Kras proto-oncogene, GTPase): acts upstream of or within, IGI with Nf1 (occurs in astrocyte; occurs in neocortex) PMID:15665300
- Lix1l (Lix1-like): acts upstream of or within, IMP PMID:35200715 | involved in, IBA
- Lpin1 (lipin 1): acts upstream of or within, IMP (occurs in adipocyte; occurs in inguinal fat pad) PMID:10438476
- Micall2 (MICAL-like 2): involved in, IMP PMID:23890175; IBA
- Mink1 (misshapen-like kinase 1 (zebrafish)): involved in, IBA; IEA; ISO
- Mkln1 (muskelin 1, intracellular mediator containing kelch motifs): involved in, IMP PMID:18710924; IMP PMID:9724633
- Mob2 (MOB kinase activator 2): acts upstream of or within, IMP PMID:21237165
- Mrtfa (myocardin related transcription factor A): acts upstream of or within, IGI with Mrtfb PMID:20534669 | involved in, IDA PMID:24732378
- Mrtfb (myocardin related transcription factor B): acts upstream of or within, IGI with Mrtfa PMID:20534669
- Myh10 (myosin, heavy polypeptide 10, non-muscle): acts upstream of or within, IGI with Rock1 PMID:16249236; IGI with Shroom3 PMID:16249236 | involved in, IEA
- Nf1 (neurofibromin 1): acts upstream of or within, IGI with Kras (occurs in astrocyte; occurs in neocortex) PMID:15665300; IMP (occurs in fibroblast; occurs in embryo) PMID:16405917
- Nherf1 (NHERF family PDZ scaffold protein 1): acts upstream of or within, IMP (occurs in gut absorptive cell; occurs in small intestine) PMID:15591354
- Nisch (nischarin): acts upstream of or within, IDA PMID:11121431
- Nrap (nebulin-related anchoring protein): acts upstream of or within, TAS PMID:9295142
- Ophn1 (oligophrenin 1): acts upstream of or within, IDA PMID:12932438 | involved in, IBA
- Pafah1b1 (platelet-activating factor acetylhydrolase, isoform 1b, subunit 1): acts upstream of or within, IMP PMID:14507966
- Pak1 (p21 (RAC1) activated kinase 1): acts upstream of or within, ISO PMID:27917469 | involved in, ISS; ISO
- Palld (palladin, cytoskeletal associated protein): acts upstream of or within, IMP (occurs in keratinocyte) PMID:24012369 | involved in, IEA
- Parva (parvin, alpha): involved in, IEA; IBA; ISO
- Parvb (parvin, beta): involved in, IEA; ISS; IBA; ISO
- Parvg (parvin, gamma): involved in, IEA; IBA
- Pdgfa (platelet derived growth factor, alpha): acts upstream of or within, IDA PMID:12176888
- Pdgfb (platelet derived growth factor subunit B): acts upstream of or within, IDA PMID:12176888; IGI with Nherf1 (occurs in fibroblast) PMID:16456542
- Pdlim1 (PDZ and LIM domain 1 (elfin)): involved in, IBA; ISO; IEA
- Pdlim4 (PDZ and LIM domain 4): involved in, IBA; ISO; IEA
- Pdlim7 (PDZ and LIM domain 7): acts upstream of or within, IPI with Sh2b2 PMID:15946664 | involved in, IBA
- Pfdn1 (prefoldin 1): acts upstream of or within, IMP (occurs in B cell) PMID:18566413
- Phactr1 (phosphatase and actin regulator 1): involved in, IMP PMID:22976292
- Phactr4 (phosphatase and actin regulator 4): involved in, IMP PMID:22215812; IBA
- Pi4ka (phosphatidylinositol 4-kinase alpha): acts upstream of or within, IMP PMID:29874576
- Pik3ca (phosphatidylinositol-4,5-bisphosphate 3-kinase catalytic subunit alpha): involved in, IMP PMID:30568254
- Pkp3 (plakophilin 3): involved in, IMP PMID:27375112
- Plec (plectin): involved in, IMP PMID:16344482; IMP (part of cellular response to stimulus) PMID:9808630
- Plek (pleckstrin): involved in, IBA; IEA; ISO
- Plek2 (pleckstrin 2): acts upstream of or within, IMP PMID:10419454 | involved in, IDA PMID:17008542; IMP (part of erythrocyte enucleation) PMID:24747950; IBA
- Pmp22 (peripheral myelin protein 22): acts upstream of or within, IMP PMID:25429154; IMP PMID:27583434
- Ppp1r9b (protein phosphatase 1, regulatory subunit 9B): acts upstream of or within, TAS PMID:10922077 | involved in, IEA
- Rac1 (Rac family small GTPase 1): acts upstream of or within, ISO | involved in, ISO
- Rac2 (Rac family small GTPase 2): acts upstream of or within, IDA PMID:12176888 | involved in, ISO; IEA
- Ran (RAN, member RAS oncogene family): acts upstream of or within, IMP (occurs in oocyte) PMID:21874009
- Rflnb (refilin B): acts upstream of or within, IGI with Flna PMID:21709252; IMP PMID:21709252
- Rhoa (ras homolog family member A): acts upstream of or within, IDA PMID:1643657 | involved in, ISS; IEA; ISO
- Rhoj (ras homolog family member J): acts upstream of or within, IDA PMID:10967094 | involved in, IDA PMID:10967094; IEA; ISO
- Rhoq (ras homolog family member Q): acts upstream of or within, TAS PMID:10967094 | involved in, IEA
- Rhou (ras homolog family member U): acts upstream of or within, IDA PMID:11459829
- Rock1 (Rho-associated coiled-coil containing protein kinase 1): acts upstream of or within, IGI with Rock2 PMID:16249236; IGI with Shroom3 PMID:16249236; IGI with Myh10 PMID:16249236 | involved in, IGI with Rock2 PMID:15464581; IEA
- Rock2 (Rho-associated coiled-coil containing protein kinase 2): acts upstream of or within, IGI with Rock1 PMID:16249236; IGI with Shroom3 PMID:16249236; IGI with Myh10 PMID:16249236 | involved in, IGI with Rock1 PMID:15464581; IEA
- S100a9 (S100 calcium binding protein A9 (calgranulin B)): acts upstream of or within, IMP PMID:12529407
- S1pr1 (sphingosine-1-phosphate receptor 1): involved in, IMP PMID:11726541
- Septin9 (septin 9): acts upstream of or within, IMP PMID:35200715
- Sfrp1 (secreted frizzled-related protein 1): acts upstream of or within, ISO PMID:18156211
- Sh2b2 (SH2B adaptor protein 2): acts upstream of or within, IMP (occurs in B cell) PMID:14993264; IPI with Pdlim7 PMID:15946664
- Shc1 (src homology 2 domain-containing transforming protein C1): acts upstream of or within, IMP PMID:10809671 | involved in, ISO
- Shroom3 (shroom family member 3): acts upstream of or within, IGI with Rock2 PMID:16249236; IGI with Rock1 PMID:16249236; IGI with Myh10 PMID:16249236
- Sipa1l1 (signal-induced proliferation-associated 1 like 1): involved in, ISS; IBA; ISO
- Specc1l (sperm antigen with calponin homology and coiled-coil domains 1-like): acts upstream of or within, IMP PMID:21703590; IMP PMID:26787558 | involved in, IBA
- Spire1 (spire type actin nucleation factor 1): involved in, IMP PMID:21620703; ISO
- Spire2 (spire type actin nucleation factor 2): involved in, IMP PMID:21620703; IEA; ISO
- Spta1 (spectrin alpha, erythrocytic 1): acts upstream of or within, IMP PMID:8195289 | involved in, IBA; IEA
- Sptbn1 (spectrin beta, non-erythrocytic 1): involved in, ISS; IBA; IEA; ISO
- Sptbn4 (spectrin beta, non-erythrocytic 4): involved in, IBA; IEA
- Srf (serum response factor): acts upstream of or within, IMP PMID:15837932; IMP (occurs in keratinocyte) PMID:20047077 | involved in, IDA PMID:24732378
- Ssh1 (slingshot protein phosphatase 1): involved in, IBA; IEA; ISO
- Ssh2 (slingshot protein phosphatase 2): involved in, IBA; ISO
- Syde1 (synapse defective 1, Rho GTPase, homolog 1 (C. elegans)): acts upstream of or within, ISO PMID:27917469
- Tesk2 (testis-specific kinase 2): involved in, ISS; IBA; ISO; IEA
- Thsd7a (thrombospondin, type I, domain containing 7A): involved in, IMP PMID:27214550; IBA
- Tmod3 (tropomodulin 3): acts upstream of or within, IMP (occurs in erythroblast) PMID:24159174
- Tmsb10 (thymosin beta 10): acts upstream of or within, TAS PMID:8925915
- Trpv4 (transient receptor potential cation channel, subfamily V, member 4): involved in, ISO; IEA
- Tyrobp (TYRO protein tyrosine kinase binding protein): involved in, IMP PMID:18691974
- Vasp (vasodilator-stimulated phosphoprotein): acts upstream of or within, IGI with Enah (occurs in columnar/cuboidal epithelial cell; occurs in neural tube) PMID:15371503
- Wasf1 (WASP family, member 1): involved in, IEA; ISS; IBA; ISO
- Wasf2 (WASP family, member 2): acts upstream of or within, IMP PMID:12853475 | involved in, IEA; IBA
- Wasf3 (WASP family, member 3): involved in, IEA; IBA
- Wasl (WASP like actin nucleation promoting factor): acts upstream of or within, IMP (occurs in oocyte) PMID:21874009 | involved in, IEA
- Wdr1 (WD repeat domain 1): acts upstream of or within, IMP (occurs in cardiac muscle cell) PMID:24840128

Genes annotated directly: involved in, IEA; ISO (26):
Tbck, Pdcl3, Kank1, Cldn19, Arfip2, Fgf7, Add2, Fgf10, S1pr2, Fmnl3, Nf2, Cdc42, Pfn1, Taok2, Fgd1, Cldn3, Coro1a, Ezr, Pof1b, Nphs2, Coro1b, Cdc42ep2, Pfn2, Fscn1, Fmn2,
Ptk7

Genes annotated directly: involved in, IBA (42):
Stard13, Tln1, Mical2, Ssh3, Smtn, Sptbn5, Smtnl2, Phactr2, Limk1, Limk2, Capza3, Sptan1, Pdlim2, Specc1, Acap1, Capza2, Amotl2, Mical1, Acap2, Actn4, Actn3, Capza1, Sptb, Tesk1, Actn1,
Arhgef10, Thsd7b, Pdlim5, Phactr3, Micall1, Stard8, Lix1, Mical3, Smtnl1, Actn2, Amotl1, Tln2, Arhgef10l, Ehbp1, Ehbp1l1, Ldb3, Pdlim3

Genes annotated directly: involved in, IEA (19):
Dock2, Pacsin2, Pfn3, Fmnl1, Lcp1, Pfn5, Ppp1r9a, Fmnl2, Pls3, Sptbn2, Flnc, Daam1, Diaph2, Pls1, Xirp1, Daam2, Cap2, Xirp2, Inf2

Genes annotated directly: involved in, ISS; IEA; ISO (14):
Myh9 Rictor Antxr1 Crk Ptpn1 Rac3 Anxa1 Nuak2 Atp2c1 Hmcn1 Pip5k1a Rap2a Kit Insrr

Genes annotated directly: involved in, ISO (8):
Bcar1, Add1, Tjp1, Phpt1, Abi3bp, Wipf1, Cdc42bpa, Brsk2

Genes annotated directly: involved in, ISS; ISO (5):
- Cdc42bpb (CDC42 binding protein kinase beta)
- Tnik (TRAF2 and NCK interacting kinase)
- Gas2l3 (growth arrest-specific 2 like 3)
- Cxadr (coxsackie virus and adenovirus receptor)
- Klhl17 (kelch-like 17)

Genes annotated directly: acts upstream of or within, ISO (6):
- Agap2 (ArfGAP with GTPase domain, ankyrin repeat and PH domain 2)
- Arhgef18 (Rho/Rac guanine nucleotide exchange factor 18)
- Grb2 (growth factor receptor bound protein 2)
- Itpka (inositol 1,4,5-trisphosphate 3-kinase A)
- Prr5 (proline rich 5 (renal))
- Rhog (ras homolog family member G)

Genes annotated directly: involved in, ISS (4):
Fscn3 Abi3 Fscn2 Cdc42bpg

Shown not to apply (1):
- Smap1 (small ArfGAP 1): acts upstream of or within, IDA PMID:15659652

Identifier: GO:0030036
Synonyms: actin cytoskeleton organisation
Parent terms: is a cytoskeleton organization; is a actin filament-based process
Child terms with annotated genes: actin filament organization (290); actin modification (3); cortical actin cytoskeleton organization (45); establishment or maintenance of actin cytoskeleton polarity (4); actomyosin structure organization (116); myosin filament organization (5); postsynaptic actin cytoskeleton organization (29); presynaptic actin cytoskeleton organization (7)
